Organism: Homo sapiens
Source: miEAA, TAM TissueSpecific precursor

microRNAs (20):
hsa-mir-9-1, hsa-mir-128-1, hsa-mir-129-1, hsa-mir-346, hsa-mir-383, hsa-mir-9-2, hsa-mir-433, hsa-mir-124-2, hsa-mir-9-3, hsa-mir-219a-2, hsa-mir-153-1, hsa-mir-137, hsa-mir-219b, hsa-mir-219a-1, hsa-mir-129-2, hsa-mir-323a, hsa-mir-128-2, hsa-mir-124-1, hsa-mir-153-2, hsa-mir-330

microRNA set: Brain
